normal phosphorylation of RNA polymerase II C-terminal domain serine 5 residues during vegetative growth
Schizosaccharomyces pombe, PomBase single-locus phenotype annotations

A cellular process phenotype observed in the vegetative growth phase of the life cycle in which the phosphorylation of the serine residue at position 5 within one or more copies of the heptapeptide repeat (YSPTSPS) of the C-terminal domain of RNA polymerase II normal (i.e. indistinguishable from wild type).

Identifier: FYPO:0005061
Synonyms: normal phosphorylation of RNA polymerase II CTD serine 5 residues during vegetative growth
Parent terms: is a normal protein phosphorylation during vegetative growth

Genes whose perturbation gives this phenotype (6):
- fcp1 (RNA polymerase II CTD phosphatase Fcp1): fcp1-S499A,T542V,K544A (amino_acid_mutation, Not assayed or wild type, Western blot assay) PMID:19026779
- lsc1 (Lsk1 associated cyclin): lsc1delta (deletion, Western blot assay) PMID:17502918
- lsk1 (P-TEFb-associated cyclin-dependent protein kinase Lsk1): lsk1delta (deletion, Western blot assay) PMID:17502918; lsk1-K306R (amino_acid_mutation, Not assayed or wild type, Western blot assay) PMID:17502918
- pin1 (peptidyl-prolyl cis-trans isomerase Pin1): pin1delta (deletion, Western blot assay) PMID:32282918
- sds21 (serine/threonine protein phosphatase PP1 catalytic subunit Sds21): sds21delta (deletion, Western blot assay) PMID:30282034
- spt5 (DSIF transcription elongation factor complex subunit Spt5): spt5-degron (fusion_or_chimera, Knockdown, Chromatin immunoprecipitation experiment) PMID:28366642
